Organism: Homo sapiens
Source: Enrichr library Rare Diseases AutoRIF Gene Lists
Set type: genes associated with a disease
Resource: https://amp.pharm.mssm.edu/geneshot/

Genes (260):
BCL2L11, MLC1, CFTR, STX16, HERC2, PAN3, COPG2, UBC, UBE3A, PML, PTH, RB1, WWOX, OAT, CYP21A2, NIPA1, IL1RAPL1, SND1, BCL11B, TNF, MDM2, ARID1A, UBE2A, ERG, HTATIP2,
ARID5B, MDM4, FOXP2, IRF5, IGF2, SPAG6, OSCAR, NUP98, ASXL1, HLA-DRB1, HP, SEPTIN6, FBN1, POMC, GRB10, CHD7, PDX1, ETV6, SFTPB, FUT8, PAX5, COL1A2, ATM, HLA-A, ANXA10,
CD79A, NRAS, HLA-B, CYFIP1, BRAF, INA, DNAH11, SH3TC2, GABRA5, ACTBP2, FLT3, CDKN2B, FNTA, ZIC2, PTER, AGT, CYP11B1, INSL3, TIMELESS, PIK3CA, CRYBG1, GSTM1, BRCA2, ALMS1, BCOR,
IFT140, KDM1A, DLK1, SP100, EZH2, LEP, RARS1, NEDD8, CDKN2A, HMGA2, SRSF2, RARA, GLI2, ELL, MYC, CTNNBIP1, CD46, GNAS, NRXN1, HMGCL, SP1, FGF12, WT1, JAK2, BRCA1,
FGA, ACP3, NSD1, HPS1, NF2, MALT1, MTAP, IRF8, PTPN11, LEPR, APOB, MAML2, FAF1, NTRK1, TNFSF10, PGR, TET2, NKX6-3, MEST, CCND1, CDKN1A, CTNNB1, SP2, KCNJ11, MAP2,
CD79B, CPM, KLK15, SIRPA, SGCE, NF1, TRAF3, LRP1B, SNURF, CYP1B1, SGCB, FAS, CFH, BCR, DNMT3B, MKRN3, CUL7, IDH1, NDN, HBA1, KRAS, PTEN, SIX3, IDS, CDK4,
ZNF280A, TET3, DAOA, KAT6A, EFS, HPRT1, AKT1, ATP10A, ZAP70, DNMT3A, REN, CDKN2C, TERT, ACCS, EGFR, SAR1B, SRY, PACRG, SIRPB1, RET, DLEU7, GSTT1, KCNQ1, CBLB, IHH,
ANKRD11, SNRPN, PTPRD, IGFBP3, MSH6, APRT, CTCF, C3, CEBPA, TP53, TIPIN, PRDM1, IFNGR1, AGXT, AMH, HBB, GLRA1, GHRH, GALT, FGFR3, ZFP57, RUNX1, OBSL1, CD27, ATRNL1,
NPM1, NIPA2, LMNA, TUBGCP5, PDE10A, ARHGEF6, HTR2A, GAA, CD4, ZC3HC1, ATR, LAMA2, PRAME, PLAGL1, PRKN, BCL2, IGF1, CFHR3, CBL, GK, MBP, CFHR1, ABCC8, LPL, ABCA3,
NLRP7, TULP1, ABL1, PLA2G6, IGF1R, CDKN1C, PGD, MPL, TNFRSF14, CTSK, HRAS, SLC2A2, QKI, JAG1, VPS13B, SNRPF, HAL, STAT6, GALNS, SMAD1, MAGEL2, POU2F2, MAP3K14, SHH, KIT,
CALU, TFF1, FGR, POLA1, TRIO, GABRB3, FADD, PIGA, ZMPSTE24, CREBBP

Gene list: Uniparental disomy of 6
